DDIT3
Homo sapiens, miEAA, miRTarBase mature

microRNAs (8):
- hsa-miR-135a-3p
- hsa-miR-211-5p
- hsa-miR-335-5p
- hsa-miR-4645-3p
- hsa-miR-5692a
- hsa-miR-633
- hsa-miR-7845-5p
- hsa-miR-96-5p
